Gene list: oviduct
Species: Homo sapiens
Database: Harmonizome dataset TISSUES Text-mining Tissue Protein Expression Evidence Scores
Description: Either of a pair of slender ducts through which ova pass from the ovaries to the uterus in the female reproductive system of humans and higher mammals. (BRENDA Tissue and Enzyme Source Ontology, BTO_0000980)
Set type: tissue
Association: protein-tissue associations from automated text-mining of biomedical literature
Measurement: association by text-mining

Genes (528):
OVGP1 PGR BRCA1 ESR1 BRCA2 AMHR2 CLGN AMH ADAM2 LYZ CALR3 TP53 PGF HSPE1 PAX8 FOXJ1 GNRH1 PAEP ALB SPESP1 PTGES HSP90AA1 ZP3 CXCL1 MGAT4C
ESR2 DPAGT1 IFI30 ENGASE AKR1C3 PDILT ZP2 TSPO CD79A DNAJB13 ACR AR PRSS37 ZP4 HSPD1 IGF1 SRY ZP1 WT1 RB1 SPAG9 ASB11 PAX2 DYNLT2 SPCS3
DMBT1 SERPINB11 SLC46A1 DICER1 DEFB126 CALB2 SPP1 TEAD2 DPF1 CALHM6 DRC9 SCGB1A1 CATSPER1 CRISPLD1 ALPP INHA OVCH2 DEFB107B LEFTY2 GAL PTGES2 PROKR1 ENTPD1 FOLR1 ALPG
SERPINB12 HMGN2 HSPA4 MRC1 REV3L ALPL PRL MUC1 AMPD2 RNASE10 PGAP1 ENTPD3 MGAT2 IGFBP2 DNASE1 NPY TF ENTPD2 ERBB2 FLT1 MGAT4B SCARA3 ADM FOLR2 TAC1
SERPINB3 IZUMO1 INS TLR2 HSD3B1 PTGES3 LHCGR ASB9 PAQR5 FSHR ACTB EGFR HOXA10 IGFBP1 NPS MGAT4A HRAS TEX101 ACTG1 TNF SERPINA6 ROPN1 HDAC11 ZFY RNASEH2A
MSH6 PTAFR ASB5 FST PCNA LALBA PLG TGFB1 LITAF CALB1 AQP5 PRLR CALM1 ISM2 CDH1 NRAS WNT7A ARSH NUDC PTGER4 H2AX OXTR HACD3 DYNC1I2 POGLUT1
KLK1 ITGA8 CALM2 CALM3 NR3C1 GABRG1 EHMT1 UBE2K LTF PTGS2 TMED2 PLAU CDKN2A CR1 TGFB2 DMWD BPIFA1 DRC4 GDF9 ERRFI1 SLC35B4 CRISPLD2 MGAT5 CALD1 KRAS
NOS3 EXOSC5 BPIFC CSNK2B GLB1 GHR PGRMC2 LAMC3 MUC4 FAF2 PTEN WDR72 SLC35A3 IL1B TOM1L1 TIMP1 PKDREJ HYDIN ACP3 TGFB3 FKBP4 TLR3 HMGA2 FAAH TLR4
CFTR KRT7 AHR SLC7A4 CD4 NOD1 KIF27 COG5 IFIT5 VIP ACE RBP5 DAB2 SERPINB6 DROSHA GABRB1 ADAMTSL3 ACD COL14A1 SLC47A2 EZH2 PGRMC1 C8G KLK11 STIP1
EPCAM EDN1 NMNAT3 ETF1 HOOK1 MDM4 SLC1A4 SPAG16 GPR39 HSP90B1 RPL27 KDR CD9 WDR20 NUAK2 SLC43A1 CNR1 SLC13A5 POU5F1 PROKR2 IGFBP5 CSF1 KRT20 VGLL3 ERVW-1
VAC14 NCAPD2 CABYR IGFBP3 DEFB106B CTNNB1 SLC71A1 CARD17P GJA1 TPST2 ADAMTS1 LEP CD68 HSPA8 ODC1 FOXE1 DACH2 POU5F1B PENK NR5A2 IFI6 RFX2 SLC7A3 TRIM46 SPEF2
DDN CD46 ABO WNT11 NTPCR HMGB3 SHBG TXN KRT5 ZHX2 STAB2 DNAH8 SOD2 GABRB2 HOXA13 CAPZA1 EPSTI1 IGFBP6 TRIP12 SRRM2 LGTN LIFR LEAP2 PTGFR PARN
PSMC3IP S100G WDR77 HRK IL17RD MTSS1 ZNF763 ZNF629 ZNF501 BAX WNT5A ZNF569 SKIL POMC RFX3 HTRA1 VEGFA STING1 ZNF44 ENO2 TRPC3 GAPDH ISM1 DMRT1 ACTG2
ABRAXAS1 CALCA CSH1 SPA17 A2M USH2A TRIM37 LY6K NRTN ZNF24 DMGDH CSN1S1 TLR1 ERO1A ARID1A MSLN ROR2 TACC2 TROAP AQP9 DMRT2 BDH2 MAGED2 CSH2 OLFM1
BAK1 ZNF436 FCSK BCL6B MAP3K20 EDC3 FN1 GPX4 DNAAF4 CD34 PLAT KIAA0319 CAPG CSAD CD44 DCDC2 MUC7 LEPR CSF2 CHRM5 SIL1 TIE1 GPX1 GFRA1 HSPA14
EBAG9 CXCL8 HAS2 SLC13A2 TAF15 IGF1R GABRA5 TLR7 CPAP DOLK DRD1 HMGB2 GAD2 RBSN MMP2 ROS1 RSAD2 CASS4 FETUB WFDC2 ACRV1 HEXD OR3A1 SFTPD EIF4A2
TCHH BIRC5 NKD2 IGF2 GLA PIK3CA MUC16 SPOP SLC2A1 ADCY2 MUC5B HNF1B AQP1 KLHL21 EGOT E2F3 MGAT1 GPX5 POLG2 PTGDS SLPI IL1R1 MYLK2 MANBA BCAN
HAS3 NHLH2 SLC26A9 BYSL CCNK COASY CXCL16 MYD88 TAP1 BMP5 IRF3 ACSL1 PRSS21 GAB3 RPS4X DGAT1 RASAL1 GJB3 IFI44 TTC34 TGFBI FADS2 ACSM2A IFI27 CSF1R
HSPA1B USP18 PLIN2 IFIH1 SPAM1 ZBTB20 SLC25A6 CNOT1 NOD2 TLR5 COLEC12 FUT5 OCM2 OCM CAT EDNRA TGFBR3 P2RY2 DNTT NTRK1 SHC1 IRX2-DT ZFX HSPA1A IGF2R
IFITM1 CUBN NR2F2 PEG3 KCNN3 SNRPN H4C3 H4C12 H4C2 H4C1 H4C9 H4C11 H4C5 H4C4 H4C14 H4C8 H4C15 H4C6 H4C16 H4C13 ISG15 SLURP1 MON1A CSN2 TERT
PPA1 POU2F3 DAND5 POLG CYP2B6 ETS2 GK ITGB8 ITGB6 GPX2 ALLC GPER1 ITGB7 MGAM ENPP2 CLU RIGI HSPA5 NANOG IVD HP FPR1 TGM2 HPR MIB1
LRP2 FGF2 ITGB4
